vacuole fusion
Homo sapiens, Harmonizome dataset GO Biological Process Annotations 2025

Merging of two or more vacuoles, or of vacuoles and vesicles within a cell to form a single larger vacuole. (Gene Ontology, GO_0097576)

Link: http://amigo.geneontology.org/amigo/term/GO:0097576
Set type: biological process
Association: gene-biological process associations from curated gene annotations
Measurement: association by literature curation

Genes (11):
- CHMP1A (charged multivesicular body protein 1A)
- CHMP1B (charged multivesicular body protein 1B)
- CHMP2A (charged multivesicular body protein 2A)
- CHMP2B (charged multivesicular body protein 2B)
- CHMP4B (charged multivesicular body protein 4B)
- CHMP4C (charged multivesicular body protein 4C)
- CHMP5 (charged multivesicular body protein 5)
- CHMP6 (charged multivesicular body protein 6)
- CHMP7 (charged multivesicular body protein 7)
- RNF103-CHMP3 (RNF103-CHMP3 readthrough)
- VPS16 (VPS16 core subunit of CORVET and HOPS complexes)
